auxotrophy: increased
Candida albicans SC5314, Candida Genome Database phenotype annotations

The inability of an organism to synthesize a specified organic compound required for its growth.

Genes whose perturbation gives this phenotype (1):
- MET4 (Met4p): null, homozygous diploid, classical genetics, inviable in the absence of methionine PMID:33724418
